Kinase: MAPK7 (mitogen-activated protein kinase 7)
Organism: Homo sapiens
Source: KEA3, PhosphoNetworks.rawKSI library
Content: substrates found on protein microarrays (PhosphoNetworks)

Substrates (87):
- HOXC8 (homeobox C8)
- MAPK7 (mitogen-activated protein kinase 7)
- TOX (thymocyte selection associated high mobility group box)
- ZNF223 (zinc finger protein 223)
- ANKRD1 (ankyrin repeat domain 1)
- RPA1 (replication protein A1)
- TBC1D10B (TBC1 domain family member 10B)
- BMX (BMX non-receptor tyrosine kinase)
- ZHX1 (zinc fingers and homeoboxes 1)
- RBM17 (RNA binding motif protein 17)
- MDM4 (MDM4 regulator of p53)
- TRIP10 (thyroid hormone receptor interactor 10)
- GPBP1L1 (GC-rich promoter binding protein 1 like 1)
- GTF3C3 (general transcription factor IIIC subunit 3)
- HLCS (holocarboxylase synthetase)
- WDR45B (WD repeat domain 45B)
- SSX2 (SSX family member 2)
- MBNL3 (muscleblind like splicing regulator 3)
- RAG2 (recombination activating 2)
- UBXN1 (UBX domain protein 1)
- CKM (creatine kinase, M-type)
- PDLIM4 (PDZ and LIM domain 4)
- TERF2IP (TERF2 interacting protein)
- TRIM28 (tripartite motif containing 28)
- CSDE1 (cold shock domain containing E1)
- PRKACA (protein kinase cAMP-activated catalytic subunit alpha)
- LDOC1 (LDOC1 regulator of NFKB signaling)
- CLK1 (CDC like kinase 1)
- CD99L2 (CD99 molecule like 2)
- MIS18BP1 (MIS18 binding protein 1)
- PAGE4 (PAGE family member 4)
- PLCD4 (phospholipase C delta 4)
- SRSF4 (serine and arginine rich splicing factor 4)
- EIF4B (eukaryotic translation initiation factor 4B)
- UHMK1 (U2AF homology motif kinase 1)
- ATF6 (activating transcription factor 6)
- PQBP1 (polyglutamine binding protein 1)
- RAP1A (RAP1A, member of RAS oncogene family)
- KHDRBS2 (KH RNA binding domain containing, signal transduction associated 2)
- ASAP3 (ArfGAP with SH3 domain, ankyrin repeat and PH domain 3)
- LYAR (Ly1 antibody reactive)
- SHOX (SHOX homeobox)
- MDM2 (MDM2 proto-oncogene)
- CSRP3 (cysteine and glycine rich protein 3)
- SNRNP70 (small nuclear ribonucleoprotein U1 subunit 70)
- HSFX1 (heat shock transcription factor family, X-linked 1)
- CHEK2 (checkpoint kinase 2)
- SOX30 (SRY-box transcription factor 30)
- TOE1 (target of EGR1, exonuclease)
- MYF6 (myogenic factor 6)
- FGR (FGR proto-oncogene, Src family tyrosine kinase)
- POLR1H (RNA polymerase I subunit H)
- CTTN (cortactin)
- PHAX (phosphorylated adaptor for RNA export)
- OLIG1 (oligodendrocyte transcription factor 1)
- MYRF (myelin regulatory factor)
- MLX (MAX dimerization protein MLX)
- PRDM1 (PR/SET domain 1)
- MAPK8 (mitogen-activated protein kinase 8)
- TSC22D4 (TSC22 domain family member 4)
- ZNF502 (zinc finger protein 502)
- NDUFB4 (NADH:ubiquinone oxidoreductase subunit B4)
- RIPK3 (receptor interacting serine/threonine kinase 3)
- HPCA (hippocalcin)
- ABI2 (abl interactor 2)
- TFAM (transcription factor A, mitochondrial)
- ALDOC (aldolase, fructose-bisphosphate C)
- XPA (XPA, DNA damage recognition and repair factor)
- ACTL6B (actin like 6B)
- CSRP1 (cysteine and glycine rich protein 1)
- HCLS1 (hematopoietic cell-specific Lyn substrate 1)
- PREB (prolactin regulatory element binding)
- PLG (plasminogen)
- EIF4H (eukaryotic translation initiation factor 4H)
- NCBP2 (nuclear cap binding protein subunit 2)
- PDS5A (PDS5 cohesin associated factor A)
- NFATC4 (nuclear factor of activated T cells 4)
- ZNF485 (zinc finger protein 485)
- ANKS1A (ankyrin repeat and sterile alpha motif domain containing 1A)
- LIG1 (DNA ligase 1)
- EIF4A2 (eukaryotic translation initiation factor 4A2)
- DGCR8 (DGCR8 microprocessor complex subunit)
- PINX1 (PIN2 (TERF1) interacting telomerase inhibitor 1)
- ZBTB44 (zinc finger and BTB domain containing 44)
- CDK9 (cyclin dependent kinase 9)
- SARS1 (seryl-tRNA synthetase 1)
- SSBP4 (single stranded DNA binding protein 4)
